Organism: Rattus norvegicus
Source: Gene Ontology annotations
Aspect: biological process
Evidence codes: IEA electronic annotation; ISO sequence orthology; ISS sequence or structural similarity

Genes annotated directly (2):
- Mlkl (mixed lineage kinase domain like pseudokinase): involved in, IEA; ISO
- Ripk3 (receptor-interacting serine-threonine kinase 3): involved in, ISS; ISO

GO term: execution phase of necroptosis
A stage of the necroptotic process that starts after a necroptotic signal has been relayed to the execution machinery. Key steps of the execution phase are swelling of organelles, minor ultrastructural modifications of the nucleus (specifically, dilatation of the nuclear membrane and condensation of chromatin into small, irregular, circumscribed patches) and increased cell volume (oncosis), culminating in the disruption of the plasma membrane and subsequent loss of intracellular contents. The execution phase ends when the cell has died.
Identifier: GO:0097528
Synonyms: execution phase of necroptotic process; necroptotic execution phase
Parent terms: is a cellular process; part of necroptotic process
